synucleinopathy
Homo sapiens, Harmonizome dataset DISEASES Text-mining Gene-Disease Association Evidence Scores

A neurodegenerative disease that is characterized by the abnormal accumulation of aggregates of alpha-synuclein protein in neurons, nerve fibres or glial cells. (Human Disease Ontology, DOID_0050890)

Set type: disease
Association: gene-disease associations from automated text-mining of biomedical literature
Measurement: association by text-mining

Genes (965):
TH, SNCA, LRRK2, IGKV1-17, SNCB, SNCAIP, MAPT, SNCG, TPPP, SMUG1, DRD2, SLC18A2, MAOB, CALB1, DDC, NDUFB11, ATP13A2, ACHE, GBA1, BCHE, PRKN, GDNF, TAC1, TPH1, CHAT,
COMT, ADAMTS2, MAP2, MAP1B, CBS, ATXN3, PORCN, GYPE, BDNF, PARK7, CYP2D6, GCH1, HCRT, CRYAB, C9orf72, PENK, APOE, GRN, HSPA4, PCLAF, DBH, CYP2D7, RNF19A, PINK1, MAOA,
CHRNA4, UBC, UBB, RPS27A, SYP, YWHAQ, HTT, PDYN, CHMP2B, ATG4C, STRN, FTL, FTH1, PRNP, RAB3A, VIM, HDAC6, PDSS2, COQ2, SLC6A4, SEPTIN5, MAP4, SOD2, TARDBP, PVALB,
HTRA2, RAB29, FUS, UBE2S, FOSB, VPS35, FBXO7, CASP3, GRM5, UBE2K, GRIN2B, OMD, SQSTM1, NUP62, SLC6A3, PACRG, PITX3, PLK2, BAX, SLC17A6, EIF4G1, KLK6, CAT, CDK5, GAD2,
PPP1R1B, ADORA2A, HSPA8, GFAP, SIAH1, SEPTIN6, SLC1A1, NRTN, SEPTIN8, ATXN2, POLG, SST, DECR1, PSEN1, SEPTIN4, RBFOX3, TWNK, SYNC, NEDD8, NEFH, LMX1A, UCHL3, NGF, FMR1, CAPN2,
BECN1, NPS, GRM4, DRD3, GIGYF2, TMEM106B, RGS14, RAB5B, NR4A2, SGSH, APP, CDNF, GLUD2, AIF1, GAK, TRIM9, SPG11, MBP, GPR37, EN1, MT3, SLC18A3, FGF20, LRRK1, HTR1A,
CHM, GPX1, VAMP2, JUN, GPX4, REXO1L1P, GPX5, AKT1, CDK13, PSMD9, PTEN, GSK3B, BCS1L, GDF5, DNAJC5, IGF1, ASPSCR1, NES, MMRN1, NTS, HMOX1, CFAP90, HSPBP1, FGF8, FOS,
AVP, VCP, SHH, GRIA1, MAP3K13, CTBS, PSMC1, SEPTIN7, UBE2D2, LMX1B, PREP, MAPK8, CTSD, CNR1, INS, DNM1L, HRH3, PSEN2, MAP3K12, ZFPM1, SYT11, PLK3, NDUFA1, HIP1R, PAF1,
ENO2, PPP4C, UBQLN2, CSF2RA, CCDC62, SLC11A2, HYI, FGF2, NFE2L2, SYT12, IREB2, GAD1, ADCYAP1, BEAN1, NTF3, LINGO1, ADH7, S100B, NPY, CLSTN1, SLC41A1, TNF, ECI1, OTX2, PANK2,
GRIN2A, BAG5, GRM1, DRD1, PLA2G6, MANF, SIRT2, USP24, UBE2H, TFAM, TRH, FXYD1, NEFM, MCCC1, IL1B, GRM2, SLC6A6, DNAJB1, TBP, KCNMB2, PSPN, ALDH1A1, UBQLN1, RIT2, DAD1,
CASP9, ACO2, SIRT1, RHBDL1, SLC17A7, ZNF746, CP, DGKQ, AIFM1, LAMP2, PARP1, TYR, CRYZ, PTGS2, KEAP1, GRK2, GSR, HSPA9, PRND, MTOR, ELOVL6, GSTA4, MEF2D, FOXA2, WNT1,
NNMT, PPARG, MFN1, MCF2, HOMER1, GRK6, SLC6A2, GAPDH, ADCY2, TF, ACP4, AIMP2, FBXO41, NAT2, CYP2E1, MTIF3, GSTA2, STK39, GSTA1, ATG5, GSTA3, RGS9, TFRC, GRIA4, NTF4,
DST, TAAR1, NQO1, FXYD3, VIP, CCK, ACMSD, TP53, A2M, TXN, PSPC1, BCL2L1, ACO1, EN2, SLC10A4, RGS10, CALB2, GRM7, PPP1R12A, SLC1A4, SPR, PRKAR2A, DCX, MFN2, ZNF345,
CREB1, RNF31, MIR96, GCLC, MGAM, SLC40A1, DNAJC6, DNAH8, SLC25A27, C11orf58, DCTN1, CYP1A2, PARL, DDIT4, MRPS7, DRD4, ABCA8, REN, FXN, PON1, SHMT1, OGDH, ZRANB2, SLC1A2, DDIT3,
MSRA, PTN, PDRG1, ASCL1, GRM8, GSTO1, RING1, GRK5, RABEP1, NDUFV2, YWHAZ, LINGO2, HSP90AA1, ZCWPW1, FKBP1A, SLC32A1, TSPO, IAPP, GLRX2, VPS26A, SOX1, MSX1, SHC2, RPH3A, MGRN1,
PNOC, HSF1, IL6, CAST, UCP2, CALM3, CALM2, GSTM1, CALM1, CYLD, SEMA5A, VPS41, CNTF, UCHL1, USP40, RHOT1, DNTT, ELANE, FGF1, CYTL1, ATF4, GSTM2, MARCHF7, ANXA5, MAPK14,
GAP43, TCTA, GLUD1, RNF41, SDF4, NOS2, NBR1, ATG10, LRRC37A, LRRC37A3, SUDS3, SYNJ1, CSNK1D, GLB1, GSTO2, ELAVL3, GZMM, SIRT3, TGM2, SIRT5, LRP5, ABCB1, BCL2, GPAA1, SIRT7,
DNAJC13, NGFR, GHRL, PPARGC1A, FTMT, MTHFR, MAPK3, TRPC1, PSMC4, TREM2, PDE7A, EIF3E, NOL3, ARTN, KYAT1, SND1, TNS1, MIR148B, ABTB2, RGS4, APAF1, TGOLN2, HTR3A, PPIG, RNF11,
DNAJC14, SLC17A3, PTPA, FUBP1, DENND4A, DCAKD, UBR7, TMCC3, ATP13A5, ARFGAP1, PRR14, TMEM150A, CLRN3, TBC1D15, SFXN5, LRRC37A2, LRPPRC, GSTP1, PRDX5, GEN1, OPA1, GHRH, P4HB, CA13, SAMD9,
PRL, ESR1, KRT31, SIRT4, RAB1A, KCNJ4, ATXN1, THY1, MTFP1, BST1, CS, ALB, EIF2AK3, TRAP1, ATP1A3, PDE10A, CDO1, MAP3K5, ATG9A, CASS4, CYP1A1, KCNJ6, SMG1, GLRX, HSPA5,
NDUFS1, CARD16, VDAC1, HNMT, CTRL, SEC24D, CASP8, RET, OGG1, PNMT, HDAC9, HDX, SELENOW, CA1, PRKCG, CD200, MMP3, AADAT, OR4Q3, EIF2S1, MAP1A, TUBA1A, DYRK1A, SLC17A8, SLC38A1,
PPP2R2B, SYT1, GRIN2D, TTR, SIRT6, KCNJ8, SPAG9, KCNJ14, IL1A, ATP13A1, CAMP, STX6, GGTA1P, ESR2, TOMM20, SYVN1, SORT1, NDUFA6, SYT2, USP30, MS4A6A, FAF1, ADORA1, GLG1, MEA1,
MOBP, NEUROG2, MSN, PSMD4, SERF2, CYB561, ARFGAP3, ANK1, GSTT4, GSTT1, SYN1, PLCB1, ADRA1B, SV2C, GRIA2, PRDX6, NDUFB4, SYT10, VPS36, PRDX3, MAPK1IP1L, UBE2G1, CPLX1, TRAK1, RTN3,
SEPHS1, FABP3, FBXW5, MAP2K4, POMC, NKX2-2, COXFA4, H1-2, MIR133B, CISD1, TNFRSF1A, SIAH3, SLC41A3, SEC16A, DNASE1L2, PTMS, NSF, PSMC3, GAL, ITGA2, VSNL1, CARD17P, LINGO4, ZNF503, RARG,
SMPD1, CX3CL1, ANKK1, ATG7, TOMM40L, BSN, ITGAM, AMBRA1, PRDX1, ARPP19, DNAJB6, FIS1, BMP2K, GRPEL1, ADNP, LSP1, NEDD4, TGFB1, RALYL, P2RX7, SLC25A5, MAP3K11, NFKBIA, CBLN1, BCL2L11,
HFE, DRC10, CD200R1, PTER, HPGDS, HAND1, CA4, PTPRC, GLUL, STX1B, RGS7BP, MICU3, LRRC37A4P, MICU2, RAB5A, MDK, CRH, CUL1, VDR, IDH2, YWHAH, VPS29, KLF4, SYT4, ELP1,
NGDN, NEDD9, TLR4, SLC1A3, CDR1, NDUFB7, SLC16A9, XBP1, PLA2G1B, KYNU, SKP1, AKR7A3, CHRFAM7A, ACE, PPARA, TOMM7, SLC41A2, NECAB2, BANF1, AFF1, HERPUD1, CSN1S1, NDUFA2, FAAH, PLAAT5,
PLEKHG4, RTN4R, UBE2L3, PICK1, MAP3K9, GSS, ANG, PHACTR2, MAP3K10, OPALIN, NMNAT1, DRD5, USP1, FGFR1, TWF2, GPR45, PGAM5, PHF1, PDE1B, GPR88, ACTB, NBPF1, ADRA2C, POFUT4, DAXX,
GPR143, TMEFF1, ACYP1, PPIF, RPS6KA5, NADK, TOMM40, TAAR5, SVOP, CHGA, RFX5, MLC1, PPP1R16A, MYEF2, CSTB, STBD1, PPP1R17, CCL2, REST, ARRB2, MYRF, NOC2L, SLC7A11, PLD2, PDHB,
TAP1, RESP18, KCNC1, USP37, ADAM22, ATP1B4, NDUFV3, C4B, FIG4, CAV2, DUOX1, RASD1, TP53INP1, MEGF8, NMD3, TP53INP2, DPP7, ITM2B, CASK, ABCC8, GMFB, SLC17A1, TDP2, FRY, ACTG1,
ITGA8, PPP1R9B, ARHGEF7, CA2, PPP1R12C, ERN1, NPTXR, PLD1, CD4, TGFB2, PRDX2, ADH1A, RBPMS, DUOX2, SHISA6, COPS2, FANCB, NDUFA10, SLC25A14, DPP10, CAV1, NACC1, YIPF2, GFRA1, MTSS1,
CACNA1A, SCYL3, NOX1, LOX, SERF1A, SERF1B, CST3, USP9X, RBCK1, FRS2, APTX, TRPV1, SGO2, TMEM163, YWHAE, CASP6, NDUFB1, TBC1D17, PTPN23, PON2, EPHA4, GPR6, CD68, ZFP90, TRAF6,
IL10, CAB39L, RIMS3, EIF4EBP1, SNORA29, PARG, CHGB, FSCN1, TM9SF1, SOX2, CTSC, HSPB1, HSPA1L, PAWR, SLC2A9, SCAI, SYT7, RPS6KB1, MTR, UBE2L6, PGM5, AKR7A2, DLG1, DZIP1, MANBA,
NKX6-1, KCNJ11, IGHV3-30, RNF5, PAX2, NDUFS4, ARHGDIA, FKBP4, NOS3, FBXO17, BBOX1, SDC3, SLC22A11, NQO2, ADH4, SLCO3A1, UCN, ACYP2, WNT5A, NPAS1, DAPK1, LTF, NDUFS2, DNAH12, LANCL1,
DNAH14, CX3CR1, DBN1, DENR, DNAJC3, C19orf12, COX7C, GLO1, TFB2M, NRG1, TFIP11, GDAP1L1, GPHN, CLIP1, NDUFS3, TACR3, ATN1, SGK1, SBDS, ABCG2, OPTN, CLUH, NUDT1, GLP1R, SCAND3,
PTS, HSPD1, TAOK3, COX4I1, SLC39A8, OR4F29, GABARAPL2, SLC1A5, CHRNB3, GNE, DGKD, GRIP1, GSTM3, HDC, CYP2C19, TNR, HTR2A, HSPA1A, NRF1, YIPF1, HTN3, ALDH2, NTN1, EIF2S2, WNT10A,
BNIP3, CALR, CALCA, SLC16A10, ATG12, HEPH, SLC39A14, SLC45A3, HRK, TTPA, CYP2A6, PDXK, ZFAND2A, CLU, PCNT, NCAM1, PFDN2, DLD, SH3KBP1, GABARAP, UBA52, SCLT1, RAB11A, PLEKHM3, PIK3C3,
HRAS, CPNE8, SELENOS, ABCA7, NCAPD2, UQCRH, CCT7, ATXN7, LEP, SMR3A, MAPK9, ERBB4, KCNN3, CYP2B6, SCAPER, TRNAU1AP, PDK2, ARIH2, SETD1A, CPLX2, TUFM, FOXG1, SULT1B1, SPP1, SLC25A28,
MT1X, RAB38, SLC17A5, SCARA3, ITIH4, CTSB, XIAP, KCNAB2, SACS, SH3GL2, L3MBTL3, TFB1M, PLEK, FAM162A, UVRAG
